Gene list: Airway Constriction
Species: Homo sapiens
Database: Harmonizome dataset DisGeNET Gene-Phenotype Associations
Link: https://www.disgenet.org/browser/0/1/0/C0231818
Set type: phenotype
Association: gene-phenotype associations curated from genetic association studies
Measurement: genetic association by data aggregation from genome-wide association and other genetic association studies

Genes (8):
C5, C5AR1, CHRM1, GSN, IL13, IL4, STAT6, SYK
